Relations of Homo sapiens MIR144 in curated interaction databases, through Pathway Commons

MIR144 interacts with AGO2 (BioGRID) [PMID 29955039].